# PMC3910345 F3

Organism: Homo sapiens
Source: Enrichr library PFOCR Pathways 2023
Set type: genes read from a pathway figure of a published paper
Resource: https://pfocr.wikipathways.org/

Genes (10):
STAT3, SMAD5, TFR2, IL6R, IL6, HFE, BMPR2, BMP6, SMAD1, SMAD4

Study: PMC3910345
